Organism: Homo sapiens
Source: Enrichr library DisGeNET
Set type: genes associated with a disease
Resource: https://www.disgenet.org

Genes (67):
- ABCA1 (ATP binding cassette subfamily A member 1)
- ACD (ACD shelterin complex subunit and telomerase recruitment factor)
- ATL1 (atlastin GTPase 1)
- ATP6V1B2 (ATPase H+ transporting V1 subunit B2)
- CD151 (CD151 molecule (Raph blood group))
- CD28 (CD28 molecule)
- COL17A1 (collagen type XVII alpha 1 chain)
- COL7A1 (collagen type VII alpha 1 chain)
- CTC1 (CST telomere replication complex component 1)
- CTLA4 (cytotoxic T-lymphocyte associated protein 4)
- CTSC (cathepsin C)
- DKC1 (dyskerin pseudouridine synthase 1)
- DSP (desmoplakin)
- ERCC2 (ERCC excision repair 2, TFIIH core complex helicase subunit)
- EVC (EvC ciliary complex subunit 1)
- EVC2 (EvC ciliary complex subunit 2)
- FLNA (filamin A)
- FOXN1 (forkhead box N1)
- GJB2 (gap junction protein beta 2)
- GJB6 (gap junction protein beta 6)
- GRHL2 (grainyhead like transcription factor 2)
- HOXC13 (homeobox C13)
- IKBKG (inhibitor of nuclear factor kappa B kinase regulatory subunit gamma)
- ITGA6 (integrin subunit alpha 6)
- ITGB4 (integrin subunit beta 4)
- JUP (junction plakoglobin)
- KDF1 (keratinocyte differentiation factor 1)
- KRT1 (keratin 1)
- KRT14 (keratin 14)
- KRT16 (keratin 16)
- KRT17 (keratin 17)
- KRT5 (keratin 5)
- KRT6A (keratin 6A)
- KRT6B (keratin 6B)
- KRT81 (keratin 81)
- KRT83 (keratin 83)
- KRT85 (keratin 85)
- KRT86 (keratin 86)
- LAMA3 (laminin subunit alpha 3)
- LAMB3 (laminin subunit beta 3)
- LAMC2 (laminin subunit gamma 2)
- MBTPS2 (membrane bound transcription factor peptidase, site 2)
- MFN2 (mitofusin 2)
- NFKB2 (nuclear factor kappa B subunit 2)
- NHP2 (NHP2 ribonucleoprotein)
- NOP10 (NOP10 ribonucleoprotein)
- NTRK1 (neurotrophic receptor tyrosine kinase 1)
- PARN (poly(A)-specific ribonuclease)
- PLEC (plectin)
- POMP (proteasome maturation protein)
- PORCN (porcupine O-acyltransferase)
- PQBP1 (polyglutamine binding protein 1)
- RECQL4 (RecQ like helicase 4)
- RSPO1 (R-spondin 1)
- RTEL1 (regulator of telomere elongation helicase 1)
- STING1 (stimulator of interferon response cGAMP interactor 1)
- TBC1D24 (TBC1 domain family member 24)
- TERC (telomerase RNA component)
- TERT (telomerase reverse transcriptase)
- TINF2 (TERF1 interacting nuclear factor 2)
- TNFRSF1B (TNF receptor superfamily member 1B)
- TP63 (tumor protein p63)
- TRPV3 (transient receptor potential cation channel subfamily V member 3)
- UBE2A (ubiquitin conjugating enzyme E2 A)
- USB1 (U6 snRNA biogenesis phosphodiesterase 1)
- WRAP53 (WD repeat containing antisense to TP53)
- ZMPSTE24 (zinc metallopeptidase STE24)

Set: Dystrophia unguium
